# MYB (MYB proto-oncogene, transcription factor)

Organism: Homo sapiens
Source: ChEA3 tissue library, other lower GI
Content: genes co-expressed with the factor in samples of this tissue

Co-expressed genes (300):
BRINP3, CERS6, LRRC8B, MLEC, FUT4, TBC1D14, ANO5, LYZ, RETNLB, FER1L6, IGKC, BRI3BP, KCNE3, REP15, RP1-152L7.5, MYCL, MGAT2, RP11-903H12.5, CRHBP, TMEM238L, CDH9, KHDRBS2, OVOL1, RP11-146B14.1, FAM91A1,
LMO7, CDX1, TRAC, NFATC3, CALHM6, MAL2, HAPSTR1, NBPF1, CALM1, LINC03040, TCP10L3, YTHDF3, PTPRQ, CDH1, IGKJ1, ZNF831, PRSS2, XKR7, PRAC2, BMS1P2, SCN3A, ZNF608, PDXDC1, GLYATL1P1, CASP8AP2,
PARGP1, CLVS2, SMIM35, PPP1R2, PARG, GPN1, COCH, LRRC7, CTD-2116N17.1, FAM91A3P, ZNF518A, NKX2-2, H3C1, C1QTNF3-AMACR, IGKJ2, SEC16B, MALL, FOXD3, LAP3, RP11-167N24.3, MYOT, HNRNPA1P17, TTC6, ZNF705EP, BMS1P1,
FMO2, MPEG1, ZNF839P1, RP11-50E11.2, RP11-206L10.8, PHB1P12, TAS2R12P, KCNJ10, CD101, LGALS9B, RP11-495P10.10, FBP2, ZFY, FOXC2, CASP1P2, NBPF7P, RP11-848G14.2, RPSAP41, UBE2L4, OR56B4, SLC44A3-AS1, RP11-481L19.2, CCDC196, CHRNB2, NPM1P43,
CD99P1, PHB1P8, PRSS3, SCAMP1, UBE2L2, SMURF2P1, NBPF4, PLGLB2, ANKRD18CP, PRIM2, RP11-215A19.2, OOSP1, RP11-303G3.6, RP11-481L19.3, SLC38A3, PDZK1, KCNN2, C3orf85, CTXN2, SCG3, RP11-128B16.5, NT5C1B, SPNS3, NLRP3P1, PKD1L3,
NBPF6, RNY4P13, AC010547.9, AC092835.2, BTG1P1, AC027682.1, RP11-453E17.3, MGAM2, ZBTB45P2, ENPP7P4, CTD-2313N18.7, ENPP7P2, AL365273.1, FLVCR2, KDM4E, RP11-83J16.3, GPR65, RP11-756A22.7, ZBTB45P1, IMPA1P1, HNRNPA1P7, MYH2, TSLP, API5P2, FAR2,
CPSF1P1, EVX1, RP11-345F18.1, GOLGA7B, RP11-478C6.2, ACKR5, RBBP4P2, ACSM4, AP002884.2, SMIM31, RP5-875O13.7, CHRM1, ENPP7P8, ZNF101P2, RP11-64D22.5, RP11-295P9.13, RP11-702H23.2, SUGT1P1, SULT1A3, OR5BK1P, RP11-550I24.3, CALR4P, CTD-2547E10.6, RP11-1223D19.2, RP11-6L6.2,
DEFB109D, CYP4F23P, HMGN2P28, MRPS6P2, DEFB109B, TRPM5, AKR1C8, MYH1, ZBTB32, ADRB3, RP11-369J21.13, SP140, HNRNPA1P33, IGKJ4, BMS1P7, AC068279.3, RSU1P3, CALML3, RP11-262H14.11, OR8T1P, CTC-250P20.2, IL2RA, RP11-553K23.2, KRT89P, KRT18P63,
PCBP2, OVOS2P, RP11-1305N21.3, AC096579.13, DIP2C-AS1, ENPP7P7, PGBD4P3, UOX, GCOM1, PTMAP4, LDHAL6B, AC025263.3, SLC25A24P1, PDPK1, HNRNPA1P9, MRPL35P2, TRGV4, RP11-84A14.6, ANKRD18DP, RP11-77K12.5, RPL23AP1, CEACAM20, XX-FW81066F1.2, AC144568.4, ST3GAL1P1,
RP11-586K12.13, NBPF5P, AP1B1P1, RBBP4P1, ANTXRLP1, CADM3, CPLX3, RP11-403I13.4, CH17-478G19.2, SULT1A1, GPR61, CCDC179, SNX18P26, TRBV27, SPTLC1P1, RP5-1059H15.1, LRRC77P, CDRT15, MOXD2P, RBMY2TP, R3HDML, TRGV1, RP11-1396O13.1, PDZK1P1, LINC03124,
BP-2171C21.2, SULT1A4, VENTXP6, PPP1R2P1, AC130709.1, FAM187B2P, RP11-440I14.4, TRGV3, HNRNPA1P62, AC007228.8, HCG22, RP11-403I13.9, OR2A42, BMS1P3, RP4-777O23.3, GJB5, HMGN2P47, ATXN3L, ANTXRL, RP11-23J9.6, ABCB1, HCG27, RP11-141C7.5, PNOC, HSFY2,
RAB44, CTC-527H23.1, PAGE5, C5orf67, RTL1, RP11-100G15.12, RP11-23J9.7, PRSS51, SIGLEC6, GS1-600G8.4, RP11-123K3.4, GPR79P, RBMY2EP, HMGN2P35, PFN1P3, DGKK, ENPP7P3, ZNF512, RP11-141C7.2, OR5BA1P, OR5BT1P, RP11-15B24.3, TMEM247, CEP164P1, TRBV11-1
